Organism: Homo sapiens
Source: Orphanet rare diseases and associated genes

Associated genes (2):
- PDGFRB (platelet derived growth factor receptor beta): disease-causing germline mutation(s), PMID:23731537 PMID:23731542
- NOTCH3 (notch receptor 3): disease-causing germline mutation(s), PMID:23731542

Disease: Infantile myofibromatosis
A rare benign soft tissue tumor characterized by the development of nodules in the skin, striated muscles, bones, and in exceptional cases, visceral organs, leading to a broad spectrum of clinical symptoms. It contains myofibroblasts.
Identifier: ORPHA:2591
Parent terms: is a Genetic skin tumor or hamartoma; is a Genetic soft tissue tumor; is a Muscular tumor; is a Rare skin tumor or hamartoma; is a Rare soft tissue tumor
